cyclic nucleotide binding (GO:0030551)
Homo sapiens, miEAA, GO Annotations indirect mature

microRNAs (28):
hsa-miR-520a-5p, hsa-miR-6753-5p, hsa-miR-508-5p, hsa-miR-1911-3p, hsa-miR-4645-5p, hsa-miR-525-5p, hsa-miR-6735-5p, hsa-miR-1233-3p, hsa-miR-335-5p, hsa-miR-505-3p, hsa-miR-4632-5p, hsa-miR-4257, hsa-miR-339-5p, hsa-miR-4436b-3p, hsa-miR-4673, hsa-miR-7843-5p, hsa-miR-7113-3p, hsa-miR-6879-5p, hsa-miR-4290, hsa-miR-4269, hsa-miR-296-3p, hsa-miR-4687-5p, hsa-miR-34a-5p, hsa-miR-6715b-5p, hsa-miR-615-5p,
hsa-miR-6890-5p, hsa-miR-7704, hsa-miR-2467-3p
